negative regulation of protein processing
Macaca mulatta, Gene Ontology annotations

Any process that decreases the rate, frequency or extent of protein maturation by peptide bond cleavage.

Identifier: GO:0010955
Synonyms: negative regulation of protein maturation by peptide bond cleavage
Parent terms: is a negative regulation of proteolysis; is a regulation of protein processing; is a negative regulation of protein maturation
Regulates: negatively regulates protein processing
Child terms with annotated genes: negative regulation of plasminogen activation (5)
Aspect: biological process
Evidence codes: IEA electronic annotation

Genes annotated directly: involved in, IEA (5):
CHAC1, GAS1, LRRK2, NLRP7, TMEM98

Further genes annotated to more specific terms (5):
- THBS1 (thrombospondin 1)
- SERPINE1 (serpin family E member 1)
- SERPINE2 (serpin family E member 2)
- CTSZ (cathepsin Z)
- SERPINF2 (serpin family F member 2)
